Phenotype: bud morphology: decreased
Species: Saccharomyces cerevisiae S288C
Database: Saccharomyces Genome Database phenotype annotations
Description: The size or shape of the bud.

Genes whose perturbation gives this phenotype (1):
- SAG1 (Sag1p): null, classical genetics, Smaller bud size at M phase PMID:34575807
